GO term: 3',5'-cyclic-AMP phosphodiesterase activity
Species: Saccharomyces cerevisiae S288C
Database: Gene Ontology annotations
Description: Catalysis of the reaction: 3',5'-cyclic AMP + H2O = AMP + H+.
Identifier: GO:0004115
Synonyms: 3',5' cAMP-specific phosphodiesterase activity; 3',5'-cAMP-specific phosphodiesterase activity; 3',5'-cyclic-AMP-specific phosphodiesterase activity; adenosine 3',5'-cyclophosphate-specific phosphodiesterase activity; cAMP-specific phosphodiesterase activity; cyclic AMP-specific phosphodiesterase activity
Parent terms: is a 3',5'-cyclic-nucleotide phosphodiesterase activity
Aspect: molecular function
Evidence codes: IBA biological aspect of ancestor; IDA direct assay; IEA electronic annotation; IGI genetic interaction; IMP mutant phenotype

Genes annotated directly (2):
- PDE1 (3',5'-cyclic-nucleotide phosphodiesterase PDE1): enables, IGI with PDE2 PMID:2824992; IMP PMID:2824992; IMP PMID:6300049; IEA; 1 more
- PDE2 (3',5'-cyclic-nucleotide phosphodiesterase PDE2): enables, IDA PMID:3025832; IEA; IBA
